# hyperphosphatasia with impaired intellectual development syndrome 2

Organism: Rattus norvegicus
Source: Rat Genome Database disease ontology annotations
Evidence codes: ISO sequence orthology

A hyperphosphatasia with impaired intellectual development syndrome that has material basis in compound heterozygous mutation in the PIGO gene on chromosome 9p13.

Genes annotated directly (1):
- Pigo (phosphatidylinositol glycan anchor biosynthesis, class O): ISO from OMIM; ISO from ClinVar PMID:16199547

Identifier: DOID:0070434
Synonyms: GLYCOSYLPHOSPHATIDYLINOSITOL BIOSYNTHESIS DEFECT 6; GPIBD6; HPMRS2; HYPERPHOSPHATASIA WITH INTELLECTUAL DISABILITY SYNDROME 2; Hyperphosphatasia with Mental Retardation Syndrome 2; PIGO-RELATED CONDITION
Parent terms: is a hyperphosphatasia with impaired intellectual development syndrome
